microRNA set: GCACGGC
Species: Homo sapiens
Database: miEAA, miRBase Seed family mature

microRNAs (1):
hsa-miR-3177-3p
